Organism: Homo sapiens
Source: Harmonizome dataset COSMIC Cell Line Gene Mutation Profiles
Set type: cell line
Association: gene-cell line associations by mutation of gene in cell line
Measurement: gene mutation by data aggregation

Genes (303):
ABCC1, ACRBP, ACTL6B, ADAM20, ADAMTS14, ADCY8, AFF4, AFM, AHNAK2, AHR, ALDH3A1, AMBRA1, AMER3, ANGPTL7, ANKRD60, APC, APOB, ARCN1, ASPNAT, ASTN2, ATCAY, ATG2B, ATP2B1, ATP2B3, ATP4A,
BNC2, BRAF, BRD10, CABIN1, CARMIL2, CCDC137, CCR6, CD2, CDC27, CDC42BPB, CDH12, CDH22, CDH23, CDH26, CDH8, CDO1, CEACAM18, CENPC, CFAP92, CFTR, CGNL1, CHGB, CIDEA, CLDN18, CLGN,
CLNK, CLOCK, COL20A1, COL21A1, CPS1, CRAMP1, CRB1, CRTC3, CTHRC1, CTNNA3, CTNNAL1, CWC27, CYRIB, DAPK1, DCAF12L2, DIAPH3, DICER1, DISP3, DLGAP4, DNAH5, DNAH7, DNAJB4, DNMT3B, DST, DYNC2H1,
EDA2R, EEA1, EEF1DP1, ELFN2, EPHA6, EPN1, EXOC5, F8, FAM169A, FAM186B, FAM219A, FAM3D, FAM86C1P, FAT3, FAT4, FCRLA, FERMT1, FILIP1, FJX1, FLT1, FMN1, FRG1, GABRA4, GALNT14, GIMAP8,
GJA9, GNAS, GOLGA8IP, GPC6, GPR149, GSK3A, GSTM2, HELZ2, HFM1, HLA-A, HUWE1, IFI30, IGSF5, IL17A, IL17RB, INF2, ITGAL, ITIH5, JAG1, JMJD1C, KANK4, KBTBD7, KCNE2, KCNJ15, KCNQ3,
KCNS1, KIAA0408, KRT1, LCK, LMO7, LRP5, LRPPRC, LRRK2, MAP3K1, MARCHF11, MARCHF6, MAS1L, MED20, MET, MGAT4B, MOCS3, MPDZ, MRGPRD, MRGPRG, MRPS22, MSN, MTAP, MTOR, MUC4, MYH15,
MYH8, MYO16, MYO7A, NADSYN1, NBPF10, NBR1, NCKAP5, NCKAP5L, NEB, NEUROD1, NOTCH4, NPAS2, NRAP, NSFL1C, NSG2, NT5C1B, NUP153, NXPE2, OAS2, OASL, OR11H1, OR14J1, OR2M7, OR51G2, OR51H1,
OR51S1, OR8D2, OR8U3, PASD1, PAX3, PCDH19, PCDH7, PCDHA12, PDE6B, PLEKHA2, PLEKHA8, PLEKHH2, PLK1, PMS2, PNLIP, PNPT1, PPP1R9A, PRKCZ, PTPRM, PTPRN, PYGB, PYGM, RAB27A, RAG1, RAPGEF2,
RARB, RASSF8, RFX7, RGS20, RIMS1, RIPK1, RPGRIP1, RPP40, RTTN, SACS, SALL4, SCN2A, SCN3A, SCN7A, SCN9A, SDK1, SEC16B, SEMA3G, SETDB1, SH3GLB1, SH3TC1, SLC11A1, SLC15A5, SLC1A1, SLC29A1,
SLC34A3, SLC35F4, SLC38A2, SLC41A3, SLC43A1, SLC4A2, SLC6A11, SLC7A8, SLCO4C1, SLFN13, SLX4, SMOC1, SNAPC2, SPDYE1, SPTA1, SPTBN5, SQLE, SRCAP, STAB1, STAG3, STAR, SYNCRIP, SYNRG, TAS1R1, TDRD9,
TECTA, TESK1, TG, THSD7B, TLN2, TLR2, TLR8, TMEM145, TNIK, TNPO2, TP53, TPSD1, TRAF3IP3, TRAFD1, TRANK1, TRIM21, TRIM43, TSLIG3B, TTN, TUBA3C, TUBGCP5, TUSC3, UAP1, UBE2QL1, UBR4,
UBXN2B, UGCG, USP31, USP34, USP36, UST, VCAN, VCF1, VPS13B, WNK1, ZBTB7C, ZDBF2, ZDHHC11, ZFHX4, ZNF208, ZNF25, ZNF252P, ZNF283, ZNF358, ZNF480, ZNF540, ZNF574, ZNF671, ZNF676, ZNF729,
ZNF790, ZNF804B, ZNF827

Set: COLO-205
